# HOXA11 (homeobox A11)

Organism: Homo sapiens
Source: ChEA3 tissue library, fibroblast
Content: genes co-expressed with the factor in samples of this tissue

Co-expressed genes (300):
HOXA10, TSHZ1, SIM1, MKX, MASP1, FBLN1, HOXA13, ADAM33, SYPL2, MAB21L1, AR, TBX3, ANXA11, TNS3, GATA2, TWIST2, TRIOBP, MOXD1, L1CAM, OSR2, SHOX2, DMPK, DAAM2, CCDC188, CNTNAP1,
SECTM1, MRC2, WNT5A, CITED2, KRT38, COL16A1, ARRDC4, LAYN, CCDC71L, GRIA1, ADGRA2, CBX7, XPC, CTDSP1, FOXF2, CPZ, MEIS3, ADCY3, HOXA9, OXTR, RP11-302F12.1, LY6E, DENND2B, AHRR, USP53,
DRAM1, THNSL2, RPL38P3, SLC35A2, KANK2, RP11-585K6.2, RP11-742D12.1, RP11-311D14.1, PLCD3, C1RL, CD81, AC096649.1, ALX4, TRNP1, EHD3, ARHGAP23, CAVIN1, RPL32P28, RNF150, SLC38A11, S100A4, EVA1B, BOC, NR2F2, IGFBP4,
CPXM2, GATD3, PTGR3, TATDN2, DENND1A, FHL1, CACNA1C, WNT5B, FBXL7, UBXN6, MLLT6, FARP1, RPS18P1, TLE5, COL1A2, SPEG, LOXL4, KIRREL3, PTPN13, OSBPL5, OAF, RPL32P33, DUSP22, CTIF, CTD-2272G21.2,
NFATC4, ARHGEF1, VSIR, ADAMTS1, GRIA3, C10orf105, RP11-255I10.1, FBLN2, POLB, TEAD3, RPL23AP91, GATC, DYNLT4, RPS4Y1, CEMIP, TMEM127, BAAT, KLHL29, ODAD2, TNFSF12, ALPK2, PODNL1, CUEDC1, COLEC12, ASS1,
MME, PPP1R2B, LAMB2, CAPZB, RP11-108K3.5, PPIAP15, FZD2, MEGF6, RP11-466F5.3, AC092570.3, LTAP1, ATF6B, CARD9, KLF13, EPN2, TCIM, MYO1C, STIM1, RPL12P26, THBS1, PCGF2, WDTC1, ARHGEF25, GRHPR, TPCN1,
ANPEP, RING1, SSTR1, CDAN1, THRA, RP11-159H10.1, PTPRU, NXN, EBF4, ZCCHC24, TBX5, MAP6, RPS20P4, SEMA3B, ZNF395, JDP2, TWIST1, MAPK3, SH3GL2, SAP25, MGAT1, SYDE1, MLLT1, TBKBP1, DKK1,
TTC7A, CTSZ, IRAG1, ZC3H7B, PODN, TMEM54, DCLK2, PRRC2B, PAPSS2, TMEM240, CD99L2, MBD1, IRX2-DT, RP11-328L11.1, ADGRD1, INPP4B, EFHD1, AEBP1, SOD3, SLC6A6, CDC42EP5, PTH1R, CD248, NHERF2, TBC1D3K,
HOMER3, TOB2, ACSS1, FBLIM1, PIP5K1C, CALHM2, SEPTIN10, ISL2, ADCY4, SLC25A28, RP5-1097F14.1, MTSS2, CNOT12, ADRA1D, PRELP, KCNAB2, SH2B1, AGPAT3, PINK1, PRSS12, RP11-553E24.1, VASN, CYTH3, HDAC7, TMEM200B,
SLC6A9, TNS2, PPP6R2, RARG, PPTC7, SSC5D, SH3GLB2, APP, SRF, NIPAL2, NUMBL, TSPAN9, LMOD1, ZBTB4, EVI5L, MBL1P, GRINA, AC004461.4, COL1A1, ZBTB47, PTK7, RASL11A, PLXND1, HDAC5, RPL36AP21,
TPBG, RAB11FIP3, CTDNEP1, MBOAT7, GYPC, NBR1, SPATA20, GPR176, GIPC1, RPL6P25, RP5-828K20.1, HEXIM1, RPL22P11, REPIN1, TRIP6, ABCC3, RPL28, APCDD1, SLC16A3, IRX5, RPS24P18, TFE3, GAS1, FAM20C, CALCOCO1,
SORBS3, TSC22D4, SLC17A9, TNRC18, BCL9L, RP11-275I14.2, SBSPON, RP11-346M5.1, ATXN7L2, SLC16A2, RNF187, HOXC11, EVC, SVEP1, ACTR1B, AL022237.3, MSRB3, SSBP4, CLVS1, GRIK2, ITIH5, NT5DC2, RUNX1, SLC66A2, TMEM214
